microRNA set: UCCUGAC
Species: Homo sapiens
Database: miEAA, miRBase Seed family mature

microRNAs (1):
- hsa-miR-378a-5p
